# GB virus C (Pegivirus C, HPgV) NS3 proteinase/ATPase/helicase

Organism: Homo sapiens
Source: Enrichr library Virus-Host PPI P-HIPSTer 2020
Set type: human proteins that interact, or are predicted to interact, with a virus or viral protein
Resource: http://phipster.org/

Genes (24):
BAG3, BRCA1, CSNK2A1, CUL3, DDX3X, DHX9, DNAJC14, EIF4A3, ELAVL1, ESR1, FN1, GRB2, NPM1, RB1, RBL1, RBL2, STAT1, STAT3, SUMO2, VCAM1, VCP, YWHAG, YWHAQ, YWHAZ
